interstitial cells of Cajal hyperplasia
Mus musculus, Mouse Genome Informatics, Mammalian Phenotype annotations of single-gene genotypes

increased number of the pacemaker cells of the gastrointestinal tract which mediate inputs from the enteric nervous system to smooth muscle cells and trigger gut contraction

Identifier: MP:0009537
Synonyms: ICC hyperplasia
Parent terms: is a abnormal interstitial cell of Cajal morphology

Genes whose perturbation gives this phenotype (1):
- Kit (Kit proto-oncogene receptor tyrosine kinase): Kit<tm2Bsm>/Kit<+> PMID:12754375; Kit<tm4.1Bsm>/Kit<+> PMID:22652566; Kit<tm5.1Bsm>/Kit<+> PMID:22652566
